microRNA set: TSSK3
Species: Homo sapiens
Database: miEAA, NPInter mature

microRNAs (7):
- hsa-miR-185-3p
- hsa-miR-296-3p
- hsa-miR-4306
- hsa-miR-4458
- hsa-miR-4644
- hsa-miR-491-3p
- hsa-miR-665
